GO term: interleukin-13 receptor activity
Species: Mus musculus
Database: Gene Ontology annotations
Description: Combining with interleukin-13 and transmitting the signal from one side of the membrane to the other to initiate a change in cell activity.
Identifier: GO:0016515
Synonyms: IL-13 receptor activity; IL-13R
Parent terms: is a cytokine receptor activity
Aspect: molecular function
Evidence codes: IEA electronic annotation; ISO sequence orthology

Genes annotated directly (2):
- Il13ra1 (interleukin 13 receptor, alpha 1): enables, ISO; IEA
- Il4ra (interleukin 4 receptor, alpha): enables, IEA; ISO
